# GOBP_NEGATIVE_REGULATION_OF_PHOSPHATE_METABOLIC_PROCESS

Organism: Homo sapiens
Source: MSigDB 2026.2.Hs, GO biological process

negative regulation of phosphate metabolic process

Members (124):
LATS1, IL7R, CEACAM1, DNAJA1, SAMSN1, NPPA, NOLC1, PPP1R15B, SFRP1, SOCS5, CDK5RAP3, SFN, LATS2, MAST3, DAPK1, PAQR3, SIRT1, ITGB1BP1, PTK6, ZC3H12A, ARPP19, CORO1C, C9orf72, TSG101, PTPN1,
CDKN2A, CADM4, KLHL31, DNAJC3, PKIA, GADD45A, IBTK, DUSP7, ERRFI1, SFRP2, HNRNPU, CD300A, PTEN, PTPRJ, IFT54, CIB1, IL7, AKT1S1, TARDBP, PTPN2, ADARB1, AGT, PTPN22, DYNLL1, ZGPAT,
PARP14, PRKDC, GSKIP, STK38, PPIA, MAPK8IP1, AIDA, NPRL2, RGS14, PRKN, PTPRC, MYCNOS, ANKLE2, INHBA, INCA1, CHMP6, TTC36, CACTIN, ATG14, URI1, SOCS4, ADIPOQ, APC, PARD3, SLIT2,
SNX6, GCKR, CDKN1A, INPP5K, NIBAN1, ZFYVE28, NLRP2B, RASSF2, YWHAG, INHA, DBNDD2, IGFBP3, INSM1, PRR5L, PRDX3, SIRT2, FBLN1, TFAP4, PGR, CNKSR3, MIDN, FKBP8, PIBF1, HIPK3, VPS25,
TAF7, SRCIN1, RB1, PTPN13, ACP4, LYN, DMTN, PYCARD, IL2RG, CHP1, TARBP2, CEP43, CEP85, DRD2, RTRAF, THY1, DEFB114, CDK5RAP1, PDCD4, ZBED3, PPM1E, EPM2A, DEPTOR, GPRC5A

Exact source: GO:0045936
